Organism: Mus musculus
Source: miEAA, GO Annotations indirect mature

microRNAs (20):
mmu-miR-1192, mmu-miR-1264-3p, mmu-miR-15a-5p, mmu-miR-15b-5p, mmu-miR-16-5p, mmu-miR-1907, mmu-miR-195a-5p, mmu-miR-3071-5p, mmu-miR-3087-3p, mmu-miR-3110-5p, mmu-miR-322-5p, mmu-miR-3470b, mmu-miR-3473c, mmu-miR-493-3p, mmu-miR-495-3p, mmu-miR-497a-5p, mmu-miR-503-5p, mmu-miR-5119, mmu-miR-5125, mmu-miR-717

microRNA set: histone H2AK15 ubiquitin ligase activity (GO:0140858)
